Organism: Schizosaccharomyces pombe
Source: Gene Ontology annotations
Aspect: molecular function
Evidence codes: IEA electronic annotation; IGC genomic context

Genes annotated directly (1):
- alo1 (D-arabinono-1,4-lactone oxidase): enables, IEA; IGC

GO term: oxidoreductase activity, acting on the CH-OH group of donors, oxygen as acceptor
Catalysis of an oxidation-reduction (redox) reaction in which a CH-OH group acts as a hydrogen or electron donor and reduces an oxygen molecule.
Identifier: GO:0016899
Parent terms: is a oxidoreductase activity, acting on CH-OH group of donors
